Organism: Homo sapiens
Source: ChEA3 tissue library, breast
Content: genes co-expressed with the factor in samples of this tissue

Co-expressed genes (300):
ERCC6L2, BIRC6, ZC3H11A, CEP350, MGA, ALMS1, RO60, ZNF148, PLCG2, ELK4, MED13, HECTD1, CHD6, ZNF460, PPP6R3, GAPVD1, BRCA2, BRWD1, RBM12B, SETX, DICER1, ZNF510, ARID2, ZBTB37, KDM5B,
ATAD2B, WDFY3, RIF1, SP3, DMXL2, ATG2B, ZNF451, SBNO1, DDX6, DMXL1, ATR, SLC2A3P4, NSD1, RNF169, STX17, HAPSTR1, KLHL11, SPICE1, ZNF252P, ZBTB41, CHD8, HELZ, USP34, MIB1, CEP192,
ARHGAP12, ZNF484, RLIM, INPP4B, CAND1, SIX4, FNIP1, H1-5, H2AC20, LRBA, RANBP2, IDE, H1-3, H2AC14, ATXN7, INTS2, PHF3, UBR3, CCNT1, RANBP17, FAM106DP, MAP3K2, ZDHHC20, SCAF8, PSMD10P1,
RP11-72B4.2, PDS5A, RBAK, RALGAPA1, ZMYM2, NUCKS1, XPO4, CLOCK, FANCM, H3C7, PPP1R15B, H2AC21, APC, NOTCH2NLA, PANK3, H4C4, STAM2, ZNF845, TLK2, PPP4R2, RC3H2, AC092881.1, RP11-506H20.2, DNAJC13, SLC25A24,
SOCS4, RP5-1049G16.4, CREB1, STAG1, SP1, H2BC10, ECPAS, ASH1L, FRYL, BCLAF1, APPBP2, UBE4A, H3C8, SPOPL, ASCC3, ZNF254, UBR5, PARD6B, ZNF12, ARL5A, RP11-15E18.5, DENND4C, BRIP1, TRIP12, LTN1,
H4C5, MTRNR2L12, SIKE1, ARHGAP5, USP37, HERC1, TRPM7, USF3, PHC3, PARG, TAOK1, PTPN4, CDC42EP3P1, GAN, AQR, SMG1P3, ZNF507, AP1G1, RPS6KB1, TOGARAM1, ZZZ3, BNIP3P8, MATR3, PDS5B, H2BC18,
ERBIN, SCAF11, ALG10, MCM9, PHACTR2, WAPL, SLF2, H2BC6, PTBP3, DNAJB14, MIER3, MPHOSPH9, MAP4K3, H2AC8, RBM27, INO80D, ZBTB6, LRRC58, ZNF24, ARPP19, DPY19L4, BAGE2, ZNF217, UBR2, THADA,
ZFP62, GDAP2, BTBD7, RBM15, RP11-3K24.3, SMAD5, NRIP1, USP15, SUPT4H1P1, PRR14L, TMED8, CMTR2, TRIM37, TET2, RP5-1073F15.1, MON2, NCOA3, AKAP11, ASB7, ZFX, RBBP4P2, TASOR, H2AC12, VCPIP1, DOCK1,
TIMM9P2, CSDE1, ZNF518A, NRAS, HIPK1, ANAPC1, ZNF564, TAS2R50, TOP2B, DCP2, ZNF572, SACK1A, HELLS, RP11-556O9.4, ZBTB24, TBC1D5, H2BC13, PIKFYVE, HEATR6, H3C11, CPSF6, CLTC, DOP1A, C3orf38, EPB41L5,
RICTOR, ATP6V1A, USP32, NDUFB8P2, LMBR1, SYDE2, RP11-767L7.1, KLHL28, WASHC4, VPS13B, MTX3, ICE1, RP11-767L7.2, H3C6, H4C6, BLTP1, RP11-575G13.2, RP1-34B20.21, LNPEP, H4C14, ZNF654, SLC38A1, MTRNR2L1, NR2C2, RP11-180P8.4,
VPS13A, ATMIN, STYX, ZBTB11, ZFP1, ZNF407, ZBTB1, LARP4, EIF4B, PRELID3B, CCSER1, TBK1, PGGT1B, MKLN1, NBEA, SACK1B, MSH3, TRIQK, PHLPP2, NBN, GNAI3, CPNE3, NMD3, PLLP, AP4E1,
RAB22A, KIF27, ZFP90, H2BC7, RAPGEF6, CBX5, OTULIN, CSTF1, SF3B1, PIK3C2A, FBXW11, MTRNR2L11, FHIP2A, ZFYVE16, NRSN1, H2AC7, RP11-608O8.2, SMG1, VMP1, NIN, LNPK, MTMR4, TMOD3, RP11-17E4.1, VPS13D

Transcription factor: ZBED6 (zinc finger BED-type containing 6)
